# 3'-tyrosyl-DNA phosphodiesterase activity

Organism: Drosophila melanogaster
Source: Gene Ontology annotations
Aspect: molecular function
Evidence codes: IBA biological aspect of ancestor; IMP mutant phenotype; ISS sequence or structural similarity

Catalysis of the hydrolysis of 3'-phosphotyrosyl groups formed as covalent intermediates (in DNA backbone breakage) between DNA topoisomerase I and DNA.

Genes annotated directly (1):
- gkt (glaikit): enables, IMP PMID:25331878; ISS; IBA

Identifier: GO:0017005
Parent terms: is a tyrosyl-DNA phosphodiesterase activity
